thiamine phosphate phosphatase activity
Canis lupus familiaris, Gene Ontology annotations

Catalysis of the reaction: thiamine phosphate + H2O = thiamine + phosphate.

Identifier: GO:0042131
Synonyms: thiamin monophosphate phosphatase; thiamin phosphate phosphatase activity; ThMPase
Parent terms: is a phosphatase activity
Aspect: molecular function
Evidence codes: IEA electronic annotation

Genes annotated directly (1):
- ACP3 (acid phosphatase 3): enables, IEA
